PROPIOMAZINE
Homo sapiens, Harmonizome dataset DGIdb Drug Targets 2026

Link: https://dgidb.org/results?searchType=drug&searchTerms=PROPIOMAZINE
Set type: drug
Association: protein-drug associations by data aggregation and curation
Measurement: association by data aggregation

Genes (14):
DRD4, ADRA1B, ADRA1D, CHRM5, CHRM4, HRH1, ADRA1A, HTR2C, CHRM2, CHRM3, DRD1, CHRM1, HTR2A, DRD2
